hsa-miR-26a-1-3p
Homo sapiens, DIANA-TarBase v9

Targets supported by HITS-CLIP (12):
PTPRF, USP19, PAG1, CNBP, CNOT1, CALU, CCND1, ZBTB5, HECTD1, CHPT1, FADS2, ZBTB16

Targets supported by PAR-CLIP (62):
- ANP32B (acidic nuclear phosphoprotein 32 family member B)
- AP3M1 (adaptor related protein complex 3 subunit mu 1)
- ARHGEF2 (Rho/Rac guanine nucleotide exchange factor 2)
- BRI3 (brain protein I3)
- BTG2 (BTG anti-proliferation factor 2)
- CABLES1 (Cdk5 and Abl enzyme substrate 1)
- CBX5 (chromobox 5)
- CCNK (cyclin K)
- CCNT2 (cyclin T2)
- CD4 (CD4 molecule)
- CHEK1 (checkpoint kinase 1)
- CRKL (CRK like proto-oncogene, adaptor protein)
- CSRP1 (cysteine and glycine rich protein 1)
- DDX6 (DEAD-box helicase 6)
- ELP6 (elongator acetyltransferase complex subunit 6)
- FBXO33 (F-box protein 33)
- FIGN (fidgetin, microtubule severing factor)
- FRS2 (fibroblast growth factor receptor substrate 2)
- HBEGF (heparin binding EGF like growth factor)
- HSPA8 (heat shock protein family A (Hsp70) member 8)
- KDM7A (lysine demethylase 7A)
- LNPEP (leucyl and cystinyl aminopeptidase)
- MARS1 (methionyl-tRNA synthetase 1)
- MCU (mitochondrial calcium uniporter)
- MEF2A (myocyte enhancer factor 2A)
- MEPCE (methylphosphate capping enzyme)
- MRPL47 (mitochondrial ribosomal protein L47)
- MSMO1 (methylsterol monooxygenase 1)
- MTF2 (metal response element binding transcription factor 2)
- NDUFS5 (NADH:ubiquinone oxidoreductase subunit S5)
- NHLRC3 (NHL repeat containing 3)
- PAFAH1B1 (platelet activating factor acetylhydrolase 1b regulatory subunit 1)
- PARD6B (par-6 family cell polarity regulator beta)
- POGK (pogo transposable element derived with KRAB domain)
- POMP (proteasome maturation protein)
- PPTC7 (protein phosphatase targeting COQ7)
- PRDM2 (PR/SET domain 2)
- PRNP (prion protein (Kanno blood group))
- RAB10 (RAB10, member RAS oncogene family)
- RAD54L2 (RAD54 like 2)
- REV1 (REV1 DNA directed polymerase)
- RFC5 (replication factor C subunit 5)
- RHOB (ras homolog family member B)
- SACK1D (scaffolding CK1 anchoring protein D)
- SAT1 (spermidine/spermine N1-acetyltransferase 1)
- SF3B4 (splicing factor 3b subunit 4)
- SLC38A2 (solute carrier family 38 member 2)
- SLC4A7 (solute carrier family 4 member 7)
- SRRM1 (serine and arginine repetitive matrix 1)
- STAC3 (SH3 and cysteine rich domain 3)
- TENT4B (terminal nucleotidyltransferase 4B)
- TIAL1 (TIA1 cytotoxic granule associated RNA binding protein like 1)
- TMED5 (transmembrane p24 trafficking protein 5)
- TMEM87A (transmembrane protein 87A)
- TTC33 (tetratricopeptide repeat domain 33)
- UCHL3 (ubiquitin C-terminal hydrolase L3)
- UCK2 (uridine-cytidine kinase 2)
- WSB1 (WD repeat and SOCS box containing 1)
- YOD1 (YOD1 deubiquitinase)
- YY1 (YY1 transcription factor)
- ZBTB37 (zinc finger and BTB domain containing 37)
- ZNF428 (zinc finger protein 428)
